# ZNF772 (zinc finger protein 772)

Organism: Homo sapiens
Source: ChEA3 tissue library, all tissues
Content: genes co-expressed with the factor in samples of this tissue

Co-expressed genes (300):
ZNF530, INTS6, RP4-635A23.3, RP11-1114A5.6, STX8P1, RP13-122B23.9, RPL7L1P3, ZNF440, NEK2P4, HNRNPA1P36, RANP4, ZNF606, RP5-1065J22.4, ATG12, RP11-4M23.4, BZW2, RPL5P33, DPY19L3, RP11-578F21.6, LDHAL6A, ERVV-1, ZNF546, AC105402.2, ZNF554, ZNF804A,
ZNF879, ZNF486, AP000350.6, RP11-1017G21.3, ASTN1, RP11-153M3.1, DPYD, GPATCH8, PKN2, AC008264.4, RP11-19G24.2, CCDC171, PIP4K2B, ORC2, RP11-110I1.5, ZPBP2, MSH4, ZNF84, ODR4, CTD-2027I19.2, C22orf42, RPL18P10, SNRPGP9, ACOT13, RPL21P116,
MN1, RP11-16E23.4, KIDINS220, ZNF780A, RP5-1041C10.3, SPINK8, ZNF214, ZBTB8OSP2, RANBP17, CLEC1A, RP11-173A8.2, ZNF665, TIAM2, TCAF2P1, MAP4K2, GPR22, CREBRF, QRFP, NFX1, EEF1A1P32, ANK3, BPIFB9P, ZNF280D, ANK2, AKAP5,
ROBO2, LECT2, LDHAL6CP, CNOT7, KLF3, UGGT2, ZNF473, MLLT10P2, TM2D3, CLASP2, ZSCAN2, CHDH, OLA1P3, DOCK1, SUPT16H, KLHL7, CNTNAP3B, SANBR, ZNF644, BNIP3, RUFY2, RPL35AP3, SSPN, ST8SIA1, ZFP62,
ADGRD2, CNEP1R1, RP11-124L9.2, AP003068.18, RAB28P5, HTN1, SLC35G2, EXD3, SYNRG, ACADL, MLLT11, ATP5F1AP10, KCNQ3, ZNF382, ZNF471, RP5-1063M23.3, PACRGL, RP3-461F17.1, FCHO2, RP11-793H13.10, GLYATL1P4, B4GALNT2, UNC79, ARHGAP28, ZNF714,
JAGN1, RPAP2, ITPRID1, SNRK, CCNI2, AC008565.1, HECW1, RP11-687F6.4, CCDC30, PCDHGA8, SRGAP3, ZNF624, NUP54, FCF1P6, AC008072.1, ZNF555, MGA, CRISP1, RP1-223H12.5, GOLGA6L9, TMEM116, PATE2, RPS5P2, ADD2, TMEM167A,
GPR137C, CCDC38, ZNF101P2, RASAL2, ZNF91, EFR3B, TUBA1A, ZNF626, RP11-99A14.1, RP11-1264N5.1, PLCB1, RP11-568K15.1, TCF23, PPM1B, TMEM50B, FNBP1L, METTL6, RPL7P19, ZNF558, ZNF667, DOK6, RP11-307A17.2, DCAF5, ZNF621, TRAPPC6B,
OPRD1, UBXN2A, TMC7, ZNF506, TRIM73, RP11-382A20.3, PCDH11X, CCDC191, RNF112, DDX43, ZNRF2, CEP192, DHRS4L1, RP11-266L9.1, WDR93, POU6F1, ZNF793, ZNF821, ZNF233, SCN3B, TMEM212, DPY19L2P2, RTBDN, C2orf81, ZNF674,
ZNF286B, POTEC, ZNF500, RP11-402K9.1, PDE6A, FAM228B, SESN3, SOX11, RP11-15G8.1, CTD-3006G17.2, CCDC122, SPINK9, LINC02210, ZC4H2, POLI, SCGB2B2, NPAP1, RP5-1000K24.2, PDCD6IPP2, ASB3, RBSN, ASB4, AP006285.1, AP006285.2, MAGI2,
NXNL2, GSTA4, PCDHA4, CADM2, METTL23, GNE, TASOR, ZNF483, RAB21, B3GAT2, PLA2G4D, SPATA6L, ZNF780B, NEXMIF, C12orf60, TTC3, DPYSL5, LXN, SYT14, JAKMIP2, ADAMTSL3, MARCHF6, TCTN1, PPFIA2, TSLIG3C,
EPHA10, TLCD5, RP11-619A10.1, VN1R83P, C2orf92, HDAC2, OTUD6A, NOX5, PNPLA5, ZBTB8B, REDIC1, ZNF197, AC156455.2, AP4S1, WDR73, ZNF8, GDAP1, TULP3, CREB1, PCDHA9, PRSS27, SSBP2, KLHL20, CROCCP4, FGF13,
MANSC1, RPL31P58, FAM227A, ZNF253, PPP1R9A, CDC37L1, ZNF835, CADM1, MORF4L1, LIN7C, DIS3, CCDC90B, THAP12P9, USP49, USP9Y, SLC39A10, TSPAN5, KLHL8, ZNF470, RP11-638I8.1, KCNV1, PDXDC2P, MEIS1, RAB9B, AL365202.1
